Organism: Homo sapiens
Source: Enrichr library Rummagene kinases
Set type: gene sets mined from supplementary tables of open-access papers
Resource: https://rummagene.com/

Genes (452):
ACBD7, ACO2, ACOT7, ACTB, ACTC1, ACTG1, ACTR1A, ADD1, ADD2, AFG3L2, AGL, AHCYL1, AHNAK, AKAP12, ALDH6A1, ALDOA, ALDOC, ANAPC7, ANK2, ANXA2, ANXA2P2, AP2A1, AP2A2, AP2B1, AP2M1,
AP2S1, AP3B2, AP3D1, ARF1, ARG1, ATP11C, ATP1A1, ATP1A2, ATP1A3, ATP1B1, ATP2B1, ATP2B2, ATP5F1A, ATP5F1B, ATP5F1C, ATP5MF, ATP5MG, ATP5MGL, ATP5MK, ATP5PB, ATP5PD, ATP5PF, ATP5PO, ATP6V0A1, ATP6V0D1,
ATP6V1A, ATP6V1B2, ATP6V1C1, ATP6V1D, ATP6V1E1, ATP6V1G2, ATP6V1H, BAIAP2, BANF1, BASP1, BCAN, BSCL2, C1QA, C1QB, C1QBP, C1QC, C1S, C4A, C4B, C4B_2, CALM3, CALML5, CAMK2A, CAMKV, CANX,
CAP2, CAPN1, CAPZA2, CASP14, CAT, CCT3, CD47, CD5L, CEND1, CFL1, CHCHD3, CIRBP, CISD1, CKB, CKMT1A, CKMT1B, CLTA, CLTB, CLTC, CLU, CNP, CNTN1, CNTNAP1, COX4I1, COXFA4,
CPLX2, CPNE9, CRMP1, CRYAB, CRYM, CS, CYFIP2, DBN1, DBT, DCAF7, DCLK1, DDAH1, DDX1, DLAT, DLD, DLST, DNAJB6, DNAJC6, DNM1, DPYSL2, DPYSL3, DPYSL4, DPYSL5, DSC1, DSG1,
DSP, DSTN, DYNC1H1, DYRK1A, EEF1A2, EHD3, EIF3A, EIF3B, EIF3D, EIF3H, EIF4B, EIF5B, ENO1, ENO2, EPB41L1, EPB41L2, EPB41L3, FABP5, FABP5P3, FARSA, FARSB, FCER1G, FCGBP, FCGR1A, FCGR1BP,
FCGR3A, FCGR3B, FGA, FGB, FLOT1, FLOT2, FMNL2, FUS, GAP43, GAPDH, GDI1, GFAP, GJA1, GLS, GLUD1, GLUD2, GLUL, GNAI2, GNAO1, GNAZ, GNB1, GNB2, GNB5, GNG2, GOT1,
GPI, GPM6A, GPR158, GPX4, GSTM1, GSTM5, GSTP1, H2BC13, HBA1, HBA2, HBB, HBD, HK1, HNRNPA2B1, HNRNPK, HNRNPL, HNRNPR, HRG, HSP90AA1, HSP90AA4P, HSP90AB1, HSP90AB3P, HSP90B1, HSP90B2P, HSPA12A,
HSPA1B, HSPA5, HSPA8, HSPA9, HSPB1, HSPD1, HSPH1, HUWE1, HYOU1, IDH2, IGLL1, IGLL5, IMMT, ING5, JCHAIN, JUP, KCNAB2, KCNQ2, KIF2A, KIF5B, KLC2, KRT2, LACTB, LANCL1, LANCL2,
LDHB, LNPK, LONP1, LRPPRC, MAP1A, MAP1B, MAP1LC3A, MAP1LC3B, MAP1LC3B2, MAP2, MAP4, MAP6, MAP7D1, MAPK1, MAPT, MARCKS, MATR3, MBP, MDH1, MDH2, MGST3, MOG, MT-CO2, MTSS2, NAA50,
NCAM1, NCAN, NCKAP1, NDUFA10, NDUFA12, NDUFA13, NDUFA5, NDUFA7, NDUFA9, NDUFAB1, NDUFB10, NDUFB3, NDUFS1, NDUFS2, NDUFS3, NDUFS4, NDUFV1, NDUFV2, NEFL, NEFM, NES, NIPSNAP1, NIPSNAP2, NME1-NME2, NME2,
NME2P1, NONO, NRGN, NSF, OGDH, OLFM1, OXCT1, OXR1, PALM, PC, PCDH1, PCMT1, PCSK1N, PDCD6, PDE1A, PDHA1, PDHB, PDHX, PEBP1, PFKFB2, PFKL, PFKM, PFKP, PGAM1, PGAM4,
PGK1, PHB1, PHB2, PHF24, PKM, PLP1, PML, PPIA, PPP1CB, PPP2CA, PPP2R2A, PPP3CA, PPP3R1, PRDX1, PRDX2, PRDX5, PRKCB, PRNP, PRR11, PRRT2, PSD3, PTPRZ1, PURA, RAB1A, RAB3A,
RAB3GAP1, RAB6B, RAC1, RALA, RAP2A, RBBP4, RCN2, REEP5, RGS7, RPH3A, RPS12, RPS14, RPS16, RPS18, RPS19, RPS3, RPS5, RPS7, RPSA, RPSA2, RTCB, RTN1, RTN3, RUFY3, S100A7,
S100A7A, S100A7P3, S100A8, S100A9, SAMM50, SARM1, SCN2A, SCN8A, SEC13, SEC31A, SEPTIN11, SEPTIN2, SEPTIN3, SEPTIN5, SEPTIN6, SEPTIN7, SEPTIN8, SEPTIN9, SERBP1, SERPINA1, SERPINB12, SFN, SFPQ, SIRPA, SLC1A2,
SLC1A3, SLC25A11, SLC25A12, SLC25A13, SLC25A3, SLC25A4, SLC25A5, SLC30A9, SNAP25, SNCA, SNCB, SPECC1, SPTAN1, SPTBN1, SRSF2, SSBP1, STX1A, STX1B, STXBP1, SUB1, SUCLA2, SUCLG1, SV2A, SYN1, SYN2,
SYNGR3, SYNM, SYP, SYT1, TAF15, TAOK1, TBC1D24, TGM3, THY1, TNR, TPI1, TPM3, TPPP, TRIM21, TSFM, TSLIG3B, TUBA1A, TUBA1B, TUBA4A, TUBB, TUBB2A, TUBB2B, TUBB3, TUBB4A, TUBB4B,
TUFM, TXN, TXNRD2, UBA52, UCHL1, UQCRC1, USP5, VAMP2, VCAN, VDAC1, VDAC2, VDAC3, VGF, VIM, VPS13A, VSNL1, WDR47, XRCC6, YIPF6, YWHAB, YWHAE, YWHAG, YWHAH, YWHAZ, ZC2HC1A,
ZNF532, ZSWIM9

Set: PMC10025425-mmc3.xlsx-DYRK1A Brain-gene DYRK1A
Study: PMC10025425
